# FOXA1 (forkhead box A1) (part 6 of 12)

Organism: Homo sapiens
Source: UniBind robust binding sites
Method: ChIP-seq peaks with a well-placed motif match, within 1000 bases of a transcription start site; from most of the collection's experiments

Genes with a site, most supported first, continued:
AL031716.1, ENSG00000259910, AC005606.1, NPW, AC009065.1, CARHSP1-DT, AC007014.2, SNX29, NPIPB2, AC010401.2, MIR193BHG, ENSG00000279490, RPS15A, ANKS4B, ENSG00000283421, METTL9, PALB2, DCTN5, ENSG00000262587, LCMT1P1, MIR3680-2, ENSG00000261680, ZNF843, ABCC12, ENSG00000252569,
SNORA50A, ENSG00000261278, ENSG00000260650, ENSG00000288854, DPEP2, ENSG00000289618, ENSG00000279412, ZNF19, AP1G1, ENSG00000278926, LOC105371354, BCO1, HSD17B2, FENDRR, AC009108.3, ZCCHC14, ZCCHC14-DT, MVD, SNAI3-AS1, AC087392.5, ENSG00000263312, ALOX15, PSMB6, GABARAP, ENSG00000279641,
ELP5, CTDNEP1, ZBTB4, VAMP2, ELAC2, ENSG00000230647, ZSWIM7, EPN2, LINC03146, EFCAB5, ENSG00000287506, AC079336.4, ENSG00000279781, MIR2909, ENSG00000279775, ENSG00000267595, MPP3, CD300LG, HOXB3, FLJ40194, AC027801.1, PDK2, EPN3, MED13, DCAF7,
ENSG00000288894, PRR29, MIR5047, SLC39A11, CDR2L, JPT1, ITGB4, UNK, MIR4738, EXOC7, SPHK1, SNORD1B, SNORD1A, ENSG00000267084, AC111182.1, LOC400622, AC100791.3, SLC26A11, SGSH, ENSG00000280248, ENSG00000185168, CCDC137, OXLD1, MCRIP1, FASN,
TYMS, ENSG00000176912, DLGAP1-AS6, LINC00667, MIR4317, ENSG00000267150, RNU6-316P, AC106037.3, AC110603.1, ENSG00000264193, AC009831.1, MBD2, AC027584.1, AC009271.1, ALPK2, AC010776.2, RNF152, PIGN, SERPINB5, TMX3, LOC105372188, NETO1, ZNF236, ZNF236-DT, THOP1,
TLE6, ZFR2, STAP2, TUBB4A, ZNF557, MBD3L3, PEX11G, ENSG00000167774, RPS28, NDUFA7, ZNF121, TMED1, C19orf38, ZNF833P, ZNF491, ENSG00000278897, ZNF69, ZNF443, ENSG00000268870, MTND2P40, ZNF490, ZNF791, MIR5695, CALR, RAD23A,
SLC1A6, LOC124904643, OR10H1, EPS15L1, SLC35E1, LOC105372295, CCDC124, ENSG00000213999, ZNF56P, ZNF253, VN1R83P, AC123912.1, ZNF43, ENSG00000290593, UQCRFS1, AC008738.3, ENSG00000277013, ENSG00000289539, ENSG00000271109, MIR6887, ZFP82, ZNF566, AC005625.1, PAK4, MIR4530,
AC011500.3, SNRPA, ACTMAP, CYP2S1, TGFB1, ZNF283, PPP5C, DACT3-AS1, CPT1C, ADM5, AC011495.3, PNKP, SYT3, ENSG00000269565, ENSG00000254760, AC018755.5, LOC122539214, MYADM, FCAR, DNAAF3, LOC124904795, ZFP28, ZFP28-DT, ZNF470, ZNF470-DT,
ZNF211, ZNF256, ZNF544, ENSG00000283515, RPS5, MIR4754, RNU6-1337P, ACP1, LOC105373352, ENSG00000228613, AC093904.4, ITGB1BP1, CPSF3, ENSG00000230952, AC106875.2, NT5C1B, NT5C1B-RDH14, AC130814.1, MIR4757, LOC107985792, SF3B6, DNAJC27, DNAJC27-AS1, ENSG00000228262, AC009975.2,
ENSG00000237887, LOC124900539, B3GNT2, PELI1, LINC01800, SLC1A4, ENSG00000230525, AC023115.1, AC017083.1, RPL23AP92, SLC4A5, INO80B, INO80B-WBP1, AC104135.1, KCMF1, ENSG00000290085, PARTICL, GGCX, RPIA, ZNF892, ENSG00000289370, ANKRD39, LOC105373508, RPL31, CNOT11,
AC068057.1, ENSG00000233707, MIR4782, SAP130, ENSG00000234398, G3BP1P1, RNA5SP105, AC114763.2, RN7SKP286, LOC100420430, AC104777.1, AC097448.1, AC008063.2, ERICH2, DLX2, DLX2-DT, ENSG00000223976, ENSG00000213069, PPP1R1C, LOC124900540, ZC3H15, ENSG00000204253, SEPHS1P6, MTND4P23, MTND4LP13,
PSMA2P3, AC079354.2, ENSG00000289294, C2orf80, IDH1, RPE, MTND2P23, ENSG00000289002, ENSG00000279348, SMARCAL1, ENSG00000235042, ASIC4, STK11IP, KCNE4, RN7SKP283, ENSG00000235993, MIR4777, AC017104.6, RN7SL499P, RPL17P11, AC145625.1, HDAC4-AS1, C20orf96, NSFL1C, CDC25B,
CENPB, LAMP5, AL121782.1, LINC01427, HM13, RNU6-384P, AL110115.2, NECAB3, AL121906.1, E2F1, PROCR, SNORA71A, RPS3P2, SACK1D, TOP1, HNF4A, R3HDML-AS1, PI3, ENSG00000233352, TP53TG5, PTPN1, ENSG00000228663, ZNF217, ENSG00000291067, LSM14B,
AL117379.1, ENSG00000222439, SAMD10, OPRL1, LKAAEAR1, MIR125B2, MIR155, ATP5PF, CCT8, BACH1-IT1, CFAP298-TCP10L, LOC101928107, LINC01426, GET1, IGSF5, BX322557.2, MICAL3, PEX26, AC016027.1, ENSG00000288683, PRODHLP, DGCR6L, AC007663.3, UBE2L3, LOC107985532,
IGLV11-55, SMARCB1, PIWIL3, SRRD, ZMAT5, UQCR10, LIMK2, ENSG00000227813, APOL3, PICK1, APOBEC3D, ST13, MIR1281, WBP2NL, TCF20, ENSG00000182057, CYB5R3, TTLL1, EFCAB6, EFCAB6-DT, SKP1P4, NUP50, RPL23AP82, SRGAP3, SRGAP3-AS4,
CRELD1, MKRN2, TMEM40, HDAC11, HDAC11-AS1, NR2C2, COL6A4P1, MIR4270, MIR563, AC010727.1, ENSG00000288926, RNU6-243P, ARPP21-AS1, MLH1, EPM2AIP1, ENTPD3, ENSG00000223797, SS18L2, TMEM42, MIR564, EXOSC7, LARS2, CXCR6, CCR2, SHISA5,
IMPDH2, AC137630.3, NICN1, ENSG00000283189, AC096920.1, RRP9, GLYCTK, RNU6-856P, ITIH3, IL17RD, FLNB-AS1, AC137936.1, ENSG00000244513, CAP1P1, CHMP2B, GABRR3, ABI3BP, ALCAM, ENSG00000244652, LOC124900556, ENSG00000276763, DZIP3, DIMT1P1, ENSG00000244720, TMPRSS7,
ENSG00000240751, H2BP3, LOC124909412, ENSG00000243276, POGLUT1, TIMMDC1, ENSG00000272662, AC072026.2, WDR5B, ENSG00000242531, WDR5B-DT, PODXL2, ENSG00000285600, ASTE1, RNU6-1284P, ENSG00000286396, ARMC8, ENSG00000244668, ENSG00000279311, ENSG00000239238, ENSG00000241383, RPL22L1, RPS27AP8, RNU6-1233P, PEX5L-AS2,
SOX2-OT, ENSG00000278026, B3GNT5, SNHG33, ECE2, VPS8, DGKG, ENSG00000226652, AC112907.1, MIR944, CPN2, MIR3137, RNU6ATAC24P, RNU6-858P, ZNF718, AC147067.1, ADD1, STX18, CFAP184-OT1, GRPEL1, RNA5SP152, KLF17P2, AC106894.1, MIR573, ENSG00000228154,
ENSG00000250038, LOC651644, RNU6-1195P, LOC107986277, TEC, OCIAD1-AS1, ENSG00000250815, EXOC1, PPAT, ENSG00000205682, TMPRSS11D, ENAM, JCHAIN, GC, AREG, ENSG00000260265, FRAS1, HNRNPD, ENSG00000272677, TMEM150C, WDFY3-AS1, HSD17B11, AC107067.1, ENSG00000251401, AC110800.1,
RPL30P6, AC019131.1, DAPP1, ENSG00000250740, RNU6-733P, AP1AR, UGT8, TRAM1L1, AC097173.2, RPL21P50, LINC02615, ENSG00000178458, TBC1D9, ENSG00000273472, AC092435.3, AC079340.3, ENSG00000250398, GUCY1B1, RN7SKP105, HADHAP1, AC079349.1, LINC02275, LINC02268, LOC100131553, AGA,
WWC2-AS2, WWC2-AS1, CLDN24, AC074194.1, TRPC6P7, ENSG00000253013, F11, ENSG00000250645, CLPTM1L, MARK2P5, LINC02217, RN7SL58P, AC106754.1, ENSG00000271874, IL7R, SLC1A3, ENSG00000248587, FYB1, LINC00604, ZBTB35, C5orf34, AC114956.1, ENSG00000285831, MIR581, PLPP1,
RN7SL169P, ERBIN, SREK1, AK6, RAD17, WDR41, RNY3P1, RN7SKP295, RNU6-727P, ENSG00000287447, AC008883.2, LOC105379104, LOC101930276, ENSG00000289260, AC008572.1, STARD4, APC, LINC02148, ENSG00000249600, SNX2, AC008588.1, MIR4633, MIR4460, ENSG00000250564, AC008406.3,
DCANP1, TRPC7, MIR874, SIL1, RNA5SP195, SRA1, PCDHB3, PCDHB11, STK32A, ENSG00000250343, ABLIM3, MRPL22, TTC1, DOCK2, ENSG00000253244, MSX2, ENSG00000251670, NOP16, HIGD2A, FAM193B, ENSG00000272459, ENSG00000274813, HNRNPH1, MGAT4B, BTNL8,
AL357054.4, BPHL, NEDD9, TMEM170B, ENSG00000289863, DDX18P3, PRL, NRSN1, KAAG1, ENSG00000217408, H1-2, BTN2A3P, LOC100131289, H2BC16P, OR2W2P, ENSG00000287279, TRIM40, TRIM26, ENSG00000224936, DDX39B, HLA-DRA, MIR3934, PPIL1, KIF6, AL035587.3,
TJAP1, HSP90AB1, CYP39A1, SLC25A27, GLYATL3, C6orf141, DEFB112, ENSG00000216775, LOC128092246, LRRC1-DT, LOC100128293, ENSG00000279289, ENSG00000218483, LINC02542, SNAP91, ENSG00000279403, CRYBG1, AL356859.1, WASF1, CDC40, SOCS5P5, DCBLD1, ENSG00000289871, CCN2, SNORA33,
HMGB1P13, LINC02524, LOC100129554, ADAT2, RNA5SP221, ENSG00000219487, ENSG00000216621, MTRF1L, LOC100420839, IGF2R, AL109933.5, PDCD2, ADAP1, CHLSN, LINC02983, AIMP2, PMS2, ANKMY2, HDAC9, ABCB5, AC005165.3, MINDY4, ENSG00000287032, TRGVB, RNU7-35P,
LOC124901619, GCK, SNHG15, CCM2, ENSG00000218586, ENSG00000290090, LINC00174, DMTF1, DMTF1-AS1, LOC107986822, DYNC1I1, LOC105375423, SLC12A9, SLC12A9-AS1, RN7SL549P, ENSG00000225329, NRCAM, PNPLA8, ENSG00000289630, CAV1, ENSG00000234001, FAM3C, LOC105375484, KLHDC10, CPA2,
MIR335, LOC100506937, RPS3AP28, UBN2, AC005692.2, OR2A12, ENSG00000274127, DUTP3, AC006974.2, REPIN1, GALNTL5, LOC124900247, DPP6, RNF32-DT, PDGFRL, POLR3D, RHOBTB2, ADAM7-AS2, MIR6841, ENSG00000287185, ADRA1A, ENSG00000253290, LOC105379342, ENSG00000253615, NUGGC,
MIR4288, PLPBP, PLPP5, TCIM, ZMAT4, ENSG00000253330, ENSG00000289275, ENSG00000253688, ENSG00000251396, AC022182.1, YTHDF3, ENSG00000270673, MTFR1, RRS1, RRS1-DT, C8orf34, LACTB2-AS1, RDH10, MIR2052HG, AC062004.1, IL7, ENSG00000285744, AC009686.1, AC022778.1, ENSG00000258256,
CFAP418-AS1, LOC100420057, AP001330.4, RPS12P15, AP000428.2, AC022634.2, TRHR, ENSG00000253434, CSMD3, TBC1D31, LOC392266, LOC101927588, AC103718.1, DNAAF11, AC083843.2, LOC100310756, ENSG00000290482, AL354977.2, MTND6P5, AL354707.1, LINC00583, ENSG00000234297, ENSG00000285169, PLIN2, ENSG00000276667,
LINC01241, UBAP2, RN7SKP114, ENSG00000288949, ATOSB, UNC13B, ZCCHC7, DCAF10, QNG1, AL353743.2, KIF27P2, ENSG00000233713, ENSG00000232743, ENSG00000275017, MIRLET7A1HG, PCAT7, AL807757.2, ENSG00000158169, AL354861.3, ZNF782, AL162385.2, STX17, ENSG00000289227, ENSG00000234323, RNU6-1013P,
RPL12, NAIF1, ODF2, DYNC2I2, PHYHD1, ENSG00000289000, PMPCA, ENTR1, FBXW5, C8G, MT-TS2, MT-TL2, ARSL, ENSG00000288832, TSPAN7, JADE3, ENSG00000235636, ENSG00000289890, SLC35A2, OTUD5, ENSG00000288908, HEPH, AL157700.1, DLG3-AS1, RHOG2P,
MIR545, CYSLTR1, APOOL, ENSG00000235425, DIAPH2-AS1, ENSG00000183911, RPL36A, CLDN2, ENSG00000237863, KIAA1210, ENSG00000237331, RNU6-122P, KRT18P44, SLC25A14, ENSG00000228089, ENSG00000232068, FHL1, AL031386.1, ATP11C, LDOC1, SPANXA2-OT1, RENBP, ENSG00000232155, ENSG00000290342, DDX3Y,
MTCO3P12, MTATP8P1, MTATP6P1, LINC01409, ISG15, AL645608.1, AL139287.1, CCNL2, KCNAB2, ENSG00000226944, KLHL21, AL357552.2, DFFA, ENSG00000235084, CAMK2N1, MIR6084, ENSG00000215905, ENSG00000261349, MAN1C1, PAQR7, CNKSR1, LOC124904769, SNORA16A, EPB41, RPL27P4,
SDC3, ENSG00000237329, ADGRB2, RNF19B, A3GALT2, ZMYM6, ENSG00000271741, TEKT2, LOC100128093, AC117945.1, LOC124904023, MYCBP, ZMPSTE24, ENSG00000259943, ZFP69B, ZFP69B-DT, EDN2, ZNF691, MED8, SZT2, DPH2, PIK3R3, NSUN4, ATPAF1, ENSG00000291246,
RNF11, RPS2P8, ENSG00000237663, CC2D1B, ECHDC2, ENSG00000265815, YIPF1, PCSK9, LINC01755, ENSG00000290013, ENSG00000270549, SGIP1, DNAI4, ENSG00000289394, AL033530.1, PTGER3, ENSG00000235079, ENSG00000226324, ENSG00000271618, GDI2P2, ENSG00000233008, GNG5, MCOLN2, ZNHIT6, RPAP2,
GLMN, SLC44A3, SLC44A3-AS1, ENSG00000241073, RTCA, ENSG00000224616, AL355306.2, ENSG00000280186, LOC124900436, LRIF1, AL360270.3, CHIAP2, WDR77, ATP5PB, RNU6-151P, LINC01750, MOV10, AL390066.1, GPHRA, H2BC19P, H2AC18, ENSG00000290791, H2BC20P, RNU2-17P, ENSG00000203804,
RPS27AP6, CDC42SE1, CELF3, RIIAD1, OAZ3, LCEP3, SPRR1B, UBE2Q1, MUC1, LOC124904686, FCRL2, CD1D, ENSG00000227295, OR10R1P, KLHDC9, FCGR2A, DUSP12, SH2D1B, UAP1, RNU6-171P, AL359962.1, TBX19, LINC00626, CCDC181, ENSG00000234604,
ENSG00000235303, Z97198.1, PRDX6-AS1, AL139142.1, ENSG00000289426, RABGAP1L-DT, COP1, ENSG00000120341, AL390718.1, AL137800.1, FTH1P25, IVNS1ABP, LOC124904471, RGS1, INAVA, ENSG00000236439, RABIF, ZC3H11A, ZBED6, MDM4, NUAK2, CTSE, IL10, SMYD2, RAB3GAP2,
HLX-AS1, MIR4742, LOC105373289, URB2, TAF5L, LINC01745, RNY4P16, LINC02971, ENSG00000229291, ENSG00000289439, OR6R1P, ZNF672, GTPBP4, AL359878.1, ENSG00000232807, TAF3, LOC124902542, CELF2, ENSG00000289920, ENSG00000225112, ENSG00000235410, ST8SIA6, ENSG00000279631, AL158211.2, AL158211.4,
ENSG00000286924, THNSL1, LOC124900293, LOC124902403, ENSG00000215184, GJD4-AS1, ENSG00000287528, PCAT5, ZNF248, AL450326.3, ARHGAP22, C10orf71, LOC105378305, SLC16A9, NRBF2, RUFY2, DDX50, P4HA1, ENSG00000288559, AL596247.1, ZNF503-AS2, AL731555.1, TMEM254, ENSG00000230091, PTEN,
CH25H, HHEX, RNA5SP323, ENSG00000274691, ARHGAP19-SLIT1, AL133387.1, PSD, SUFU, GSTO2, MIR6715A, MIR6715B, ENSG00000279315, TRUB1, AL391988.1, FAM204A, RPL17P36, BUB3, AL160290.1, CLRN3, AL355537.1, LINC02870, AL592071.1, ECHS1, RPLP2, ENSG00000285985,
NUP98, MMP26, OR52A5, TRIM34, APBB1, TRIM66, AC013549.3, RRAS2, AC087379.2, RPS13, ENSG00000255254, GTF2H1, ENSG00000255418, ENSG00000277803, LIN7C, BDNF-AS, MPPED2, ENSG00000227160, NAT10, CAT, SLC1A2, ENSG00000255347, ENSG00000255563, API5, TTC17,
AC087276.2, MIR129-2, SYT13, LRP4, CSTPP1, ENSG00000255452, OR5M7P, ZDHHC5, OR5B12, GLYATL1, ENSG00000254786, OR5AN2P, RN7SKP192, MS4A2, MS4A8, CPSF7, SDHAF2, ENSG00000256591, FTH1, ENSG00000279491, B3GAT3, PLAAT5, NAA40, MAJIN, ARL2,
ARL2-SNX15, B4GAT1-DT, LOC124900311, ENSG00000256514, ALDH3B2, ENSG00000239559, TCIRG1, ENSG00000289908, ENSG00000289074, ENSG00000254924, ART2BP, ENSG00000238048, ARHGEF17-AS1, ENSG00000254974, TSKU-AS1, GDPD4, THRSP, ENSG00000227097, DDIAS, AP003128.1, PRSS23, AP005436.3, ENSG00000280093, NDUFB11P1, DEUP1,
SRSF8, ENSG00000281655, AP003173.1, CUL5, AP003307.1, ARHGAP20, TEX12, LINC02762, AP003100.2, ENSG00000288070, TTC12, LOC124902825, NXPE2, LNC-RHL1, PAFAH1B2, ENSG00000254678, TMPRSS4, CD3D, ENSG00000289553, AP001360.1, TRIM29, GRIK4, ENSG00000289391, VSIG2, ROBO4,
FOXRED1, SRPRA, ENSG00000254607, KDM5A, FBXL14, NCAPD2, USP5, PTPN6, FOXJ2, ENSG00000255776, A2M, MAGOHB, YBX3, RPL19P17, DDX47, RNU6-251P, AC007671.1, SSPN-AS1, ENSG00000255951, AC009318.2, ENSG00000256159, ENSG00000233381, ENSG00000256372, BICD1, AC023158.2,
AC090630.1, LINC02395, AQP6, DAZAP2, IGFBP6, ENSG00000274817, ENSG00000277129, CMARR, AC079310.1, LOC124902940, MYL6, ENSG00000144785, CNPY2, LINC02388, RXYLT1, SRGAP1, ENSG00000243024, AC135279.4, RPL21P18, IFNG-AS1, NUP107, LOC100507250, MIR3913-1, MIR3913-2, RNU4-65P,
AC124784.1, ENSG00000258048, PTPRQ, LRRIQ1, TSPAN19, ENSG00000258128, ENSG00000279939, LINC02392, AC138123.1, AC073655.1, MIR5700, NR2C1, MIR3685, FAM149DP, USP44, AC007656.2, MIR1251, ENSG00000277081, ENSG00000279798, GARIN6, AC010205.1, C12orf42-AS1, NT5DC3, HCFC2, PRDM4,
UNG, RNU4-32P, IFT81, ATP2A2, ENSG00000289311, PPTC7, TCTN1, LOC124903094, TMEM116, ENSG00000257935, DYNLL1, C12orf43, CLIP1, AC145423.2, SLC15A4, AL356259.1, LOC124903134, ENSG00000180389, FLT3, MTUS2, ENSG00000122043, TEX26-AS1, AL139081.2, ENSG00000234835, MIR3168,
ENSG00000283554, LINC00330, LINC00562, RCBTB1, MIR16-1, MIR15A, RPL18P10, NEK5, ENSG00000227969, COMMD6, NDFIP2, AL356413.1, LINC00559, RNU6-75P, MIR20A, MIR18A, MIR19A, MIR17, MIR19B1, ENSG00000229287, RNA5SP36, ENSG00000286929, AL136964.1, LINC03082, ENSG00000238344,
TRAV34, CDH24, LOC105370705, AP1G2, NYNRIN, STXBP6, ENSG00000286479, RNU6-8, PSMA6, PNN-AS1, ENSG00000286464, FKBP3, LOC100422641, ENSG00000258535, LINC02331, CGRRF1, AP5M1, EXOC5, AL355834.2, LRRC9, AL133299.1, RHOJ, SGPP1, PLEKHG3, GPX2,
EXD2, ENSG00000259033, RNU2-51P, TTC9, AC004817.3, LOC124903342, DPF3, ZFYVE1, LOC100419503, AF107885.2, TMEM63C, SPTLC2, MTCYBP27, RNU4-92P, ENSG00000258446, CCDC88C-DT, TRIP11, SERPINA9, CCDC85C, DEGS2, ENSG00000276919, SNORD114-27, MIR543, LOC100128373, EXOC3L4,
ENSG00000279140, BRF1, IGHVIII-67-4, NDN, LINC00929, ARHGAP11A, ENSG00000262728, ARHGAP11A-SCG5, KATNBL1, NOP10, NUTM1, CCDC32, RMDN3, EXD1, HAUS2, LRRC57, ENSG00000285942, AC090510.3, ENSG00000285117, SERF2, SORD, DUOXA1, SNORA41B, RN7SL577P, ENSG00000259467,
TIPE3, GLDN, TMOD2, AC026770.1, MYO5C, PYGO1, ENSG00000199730, GCNT3, LACTB, DAPK2-AS1, PLEKHO2, ENSG00000249240, MTFMT, ENSG00000259265, EWSAT1, AC079322.1, NRG4, RCN2, PSMA4, CHRNA5, ENSG00000285974, ENSG00000259637, ENSG00000291159, PDE8A, HDDC3,
ENSG00000258739, ENSG00000258741, ENSG00000259430, RNU6-181P, ENSG00000279970, ENSG00000226942, HBAP1, RAB40C, WDR24, HAGH, FAHD1, NDUFB10, ECI1, ENSG00000260565, ENSG00000289222, ZNF500, ENSG00000261810, CIITA, AC130650.2, AC026401.1, ACSM3, AC004381.1, ENSG00000275908, RNU6-196P, RNU6-1005P,
AC012317.1, LOC105371143, ZKSCAN2, ZKSCAN2-DT, ENSG00000284685, KCTD13, ZNF689, ENSG00000289491, ORAI3, BRD7, AC007493.2, LOC124903770, ENSG00000260249, AC009166.1, LOC102723323, AC007333.2, AC026461.3, NUTF2, FCSK, COG4, SF3B3, AC004943.3, RNU7-71P, ENSG00000261424, WWOX,
AC027279.1, MAF, ENSG00000260213, MIR4720, AC092142.2, ZDHHC7, LINC02188, CYBA, ENSG00000256982, ZNF778, PITPNA-AS1, SERPINF2, AC090617.1, ENSG00000262333, RAP1GAP2, RPS12P29, CHRNE, BCL6B, ASGR2, ASGR1, TNK1, CHRNB1, TNFSF13, AC016876.3, PFAS,
GID4, ATPAF2, FBXW10, AC015726.1, ENSG00000273171, ENSG00000265168, TMIGD1, ENSG00000265743, AC138207.4, ENSG00000265125, ENSG00000275688, CCL15, ACACA, LOC105371757, PIP4K2B, RPL19, GSDMB, LOC105371773, P3H4, FKBP10, WNK4, ARL4D, FZD2, KANSL1, ENSG00000262879,
EFCAB13, LOC124904151, AC036222.1, ENSG00000239552, ENSG00000248278, NME2, ENSG00000227011, DGKE, DYNLL2, MIR454, MIR301A, USP32, RPL23AP74, BCAS3-AS1, AC005884.2, TLK2, MAP3K3, GH1, AC037487.2, BPTF, ABCA8, SEC24AP1, AC032019.2, ENSG00000264659, SMIM5,
ERLN, FOXJ1, JMJD6, METTL23, ENSG00000279259, CARD14, GPS1, RFNG, MIR6787, FOXK2, MYL12A, AP005329.3, RPL6P27, LOC124900409, TOMM20P3, MC5R, ENSG00000289624, RBBP8-AS1, AC090912.3, ENSG00000264345, AC055840.1, TPGS2, CELF4, LOC124904288, LINC01902,
EPG5, ME2, ENSG00000280098, AC090236.2, ENSG00000266946, LOC105372146, AC104365.3, RNU6-219P, AC096708.3, CNDP2, AC103808.1, ENSG00000267036, FSTL3, MIDN, ENSG00000288704, CIRBP, GAMT, MEX3D, AC012615.4, AMH, SPPL2B, LSM7, YJU2, ENSG00000280247, TIPE1,
RANBP3, RANBP3-DT, C3, AC010336.1, MAP2K7, MIR4999, ENSG00000291231, C3P1, DNMT1, ENSG00000248406, MIR5684, MIR27A, MIR23A, MIR24-2, OR7A17, ENSG00000225067, ENSG00000267135, NIBAN3, LRRC25, MIR640, ZNF93, RPL7AP10, ENSG00000269107, ENSG00000283201, LINC00662,
CHST8, LINC02965, AC002398.1, ZNF566-AS1, ZNF607, ENSG00000267552, ENSG00000267640, AC008395.1, RINL, AC011455.6, DLL3, EID2B, PSMC4, PRX, CEACAM6, RPS19, ZNF45, CLPTM1, ZNF296, PNMA8B, CALM3, PPP5D1P, ODAD1, TULP2, PRRG2,
AC008655.2, SNORD88C, MIR498, RPS9, AC245052.1, RNU6-222P, ZIM2-AS1, LINC02560, ZNF584, ENSG00000232098, FAM110C, AC108488.1, AC010729.2, AC017076.1, ENSG00000290050, ATP6V1C2, SLC66A3, ENSG00000287881, APOB, AC010872.2, UBXN2A, ADCY3, AGBL5, EIF2B4, SNX17,
SLC30A6-DT, BIRC6, PRKD3, CDC42EP3, ENSG00000213594, ENSG00000235009, ENSG00000235586, HNRNPLL, ENSG00000226523, LRPPRC, ENSG00000288707, AC093833.1, PIGF, AC093732.1, ENSG00000201010, PPP1R21, ENSG00000272663, AC010967.2, LOC124900537, RNU6-1145P, ENSG00000289463, NOTO, MTHFD2, TTC31, CCDC142,
LINC01291, AC022210.2, RETSAT, ELMOD3, TMEM150A, MIR4779, ENSG00000259848, ENSG00000269383, MIR5696, LINC01870, MAP4K4, AC108058.1, ENSG00000291125, ENSG00000237745, POLR1B, LINC01191, DPP10, NIFK, UGGT1, ENSG00000289982, ENSG00000224087, GPR39, ENSG00000200708, RAB3GAP1, UBXN4,
ARHGAP15, GPD2, UPP2, TANC1, BAZ2B, LY75, LY75-CD302, GCA, KCNH7-AS1, B3GALT1, AC073050.1, ABCB11, CFAP210, SSB, ENSG00000279884, WIPF1-AS1, RNU6-1290P, RPL21P31, LNPK, IFT70A, RBM45, PLEKHA3, ENSG00000287149, MIR1258, CALCRL,
COL5A2, CAVIN2, KCTD18, RNU1-133P, RN7SL670P, AC080075.1, ICOS, PPIAP68, ENSG00000231653, METTL21A, RNU6-360P, LINC00607, MREG, ENSG00000233143, CATIP, CRYBA2, CFAP65, ENSG00000286606, DNPEP-AS1, GMPPA, AC053503.5, ENSG00000233868, SCG2, ENSG00000224826, DOCK10,
AC062015.1, MFF-DT, ENSG00000283451, ARMC9, PPFIA1P1, ENSG00000231032, ASB18, RAMP1, ERFE, AC023787.1, MIR4786, HDLBP, LOC105373973, PDYN, ENSG00000256566, DNAAF9, SLC23A2, MCM8, ENSG00000286235, ANKEF1, SPTLC3, AL121582.1, KIF16B, LOC105372558, AL121904.1,
LOC107985433, ENSG00000212717, BPIFB1, ASIP, LOC124904972, SCAND1, MTCL2, SAMHD1, DHX35, AL023803.3, AL133419.1, LPIN3, RNU6-639P, SLC13A3, LINC01273, CEBPB, AL050404.1, AL391097.1, ENSG00000231703, AURKA, AL109806.2, AL354984.1, RAB22A, ATP5F1E, ENSG00000289837,
PRELID3B, PSMA7, MTG2, ENSG00000289537, AF127577.2, MIR548XHG, ENSG00000230198, AP000470.1, RNGTTP1, LTN1, KRTAP19-1, ENSG00000236612, CFAP298, LOC124905012, GART, AP000688.3, CHAF1B, SIM2, HLCS, AP001043.1, LOC124900473, LINC01671, CSTB, AP001056.1, CFAP410,
AP001062.2, KRTAP12-3, ENSG00000241838, USP18, AC007663.4, AC007731.3, ENSG00000284630, YPEL1, MAPK1, IGLV3-12, AL008721.2, CHEK2, ENSG00000213888, FBXO7, ENSG00000232073, MYH9-DT, LOC100506271, TMEM184B-AS1, RN7SL704P, MRTFA, MCAT, Z97192.1, BRD1, ALG12, CRELD2,
NCAPH2, LMF2, AC018814.1, MRPS10P2, LOC105376944, ENSG00000272410, ATG7, ENSG00000249786, ENSG00000226441, RPL15, ENSG00000289130, NEK10, LOC101927995, LOC124900559, ARPP21, XYLB, LOC124900553, HHATL, CCR5, RPS27P30, WDR6, KLHDC8B, RHOA, TCTA, ENSG00000290318,
HEMK1, SEMA3G, GLT8D1, LOC124909383, ARF4, C3orf49, TAFA1, LMOD3, FOXP1-AS1, ENSG00000288793, RN7SKP284, ENSG00000288780, NSUN3, DHFR2, RDUR, GTPBP8, AC074044.1, RPL7AP11, FAM162A, MIX23, LINC01471, MIR7976, AC117480.1, RUVBL1, PIK3R4,
IL20RB, LINC01210, AC016252.1, COPB2-DT, PLSCR5, HLTF, HLTF-AS1, MRPL42P6, ENSG00000242119, LOC102724289, LINC03109, ARHGEF26, ARHGEF26-AS1, KCNAB1, ENSG00000230457, ENSG00000206120, MYNN, TNFSF10, ANAPC15P2, CCDC39-AS1, CCDC39, DNAJC19, ENSG00000227509, MAGEF1, LOC107986163,
TMEM41A, TMEM41A-DT, MASP1, ENSG00000233058, RNU7-18P, AC117490.2, SENP5, ENSG00000289446, BDH1, MAEA, SH3BP2, STK32B, ATP5MGP3, SMIM20, ENSG00000248685, ENSG00000288073, RPL21P45, RNA5SP158, TMEM156, RFC1, UGDH-AS1, ENSG00000271278, AC095057.3, ENSG00000287182, LINC00682,
AC106052.1, GNPDA2, ATP10D, ENSG00000286294, LOC124900886, LOC107986281, AC110792.3, KIT, SRP72, ENSG00000289393, RPL17P20, IGFBP7-AS1, UGT2A3, CSN3, MUC7, RNU6-520P, RNU6ATAC5P, SDAD1, CXCL11, SOWAHB, LOC339966, ABRAXAS1, AC108021.1, C4orf36, AC104785.1,
MMRN1, UNC5C, ENSG00000271474, ENSG00000245322, MIR8066, AC004047.1, ARHGEF38-IT1, PAPSS1, MCUB, TNIP3, EXOSC9, BBS7, BBS7-DT, RPS26P23, PPIAP76, ENSG00000196951, RNF150, ANAPC10, ABCE1, ENSG00000285713, SLC10A7, ENSG00000251254, ENSG00000183432, AC097375.5, MIR4453HG,
MIR4453, PPID, LOC133332, GLRA3, ENSG00000251504, ENSG00000249096, FAM149A, AC109517.1, MIR4456, ENSG00000288549, IRX4, ENSG00000249116, ENSG00000289075, ENSG00000280251, ENSG00000251196, MARCHF11-AS1, ENSG00000248693, AC106744.1, MIR4279, RAI14, TTC23L, TTC23L-AS1, OSMR, ENSG00000249740, AC008964.1,
ENSG00000270513, ANXA2R-AS1, TUBAP14, HMGCS1, PARP8, ENSG00000289056, SLC60A2P1, PDE4D-AS1, ENSG00000269961, MARVELD2, BDP1, ENSG00000251604, ENC1, NSA2, ENSG00000289639, ENSG00000242198, IQGAP2, SNORA47, RPS3AP20, HOMER1, AC010623.1, AC117522.2, AC123595.2, MIR2277, GLRX,
RIOK2, LINC02115, EFNA5, RACK1P1, ENSG00000224032, SNORA13, AC094104.2, ENSG00000249026, SEMA6A-AS2, LOC124900192, DTWD2, ENSG00000249996, LMNB1, LMNB1-DT, CSF2, LEAP2, TCF7, PPP2CA, MIR3661, ENSG00000270177, ENSG00000272772, C5orf24, TIFAB-AS1, NPY6R, AC113382.2,
PURA, PCDHA13, ENSG00000278901, PCDHB2, TAF7, ENSG00000288095, NDFIP1, PPP2R2B, C5orf46, ENSG00000283653, GPX3, ENSG00000213433, GLRA1, THG1L, RARS1, LOC102724551, ZNF346, RPL21P60, NHP2, ENSG00000289726, ZFP2, AL033381.1, LINC01600, LINC02521, NQO2,
NQO2-AS1, NRN1, AL158817.1, ENSG00000181355, AL138885.3, SMIM13, ENSG00000286316, AL080313.1, LOC105374943, RPL5P20, SLC17A2, H4C1, H3C8, RNU6-502P, ZNF322, LINC01012, H3C10, LINC03003, HCG18, ENSG00000270604, DHX16, ENSG00000255899, ENSG00000228432, HLA-B, AL671883.3,
MICA, ENSG00000288587, SNORD48, SNHG32, C2, GPSM3, AL645941.3, RGL2, ENSG00000289100, ENSG00000287089, RPS10P13, ARMC12, ENSG00000232909, MAPK14, PXT1, OARD1, MDFI, ENSG00000231102, TAF8, C6orf132, PEX39, MRPL2, KLC4, TTBK1, SLC22A7,
POLH, AL157371.1, LINC02537, PKHD1, IL17F, GCLC, MIR30C2, TTK, LINC02535, ENSG00000220240, HTR1E, MAP3K7, COQ3, LOC105377918, RNU6-1106P, ENSG00000276620, SLC16A10, ENSG00000219619, LINC02534, ENSG00000216316, HEY2, AL583803.1, MIR548H5, ENSG00000213122, ENSG00000238059,
ALDH8A1, PBOV1, PEX3, STX11, LOC100420214, AL078581.3, NUP43, ENSG00000219298, TMEM242, ENSG00000271040, RNU4ATAC18P, PLG, AGPAT4, PACRG-AS2, ENSG00000249141, LOC107986550, ENSG00000226445, EIF3B, ENSG00000273084, RNU6-218P, LOC105375148, TSPAN13, ENSG00000236318, ITGB8-AS1, ENSG00000234513,
RNA5SP229, AC008080.3, LINC03013, POU6F2-AS1, LOC100422519, ENSG00000233225, UBE2D4, PPIA, VSTM2A, LOC100967223, CALN1, SBDSP1, BUD23, DNAJC30, HIP1, STEAP4, ENSG00000270812, ZNF804B, AC002456.1, AC002458.1, PEX1, RBM48, CDK6, PON3, ENSG00000290101,
BRI3, AZGP1P1, CASTOR3P, ENSG00000270249, SYPL1, LAMB1, AC073326.2, LRRN3, SMIM30, KCND2, ENSG00000289345, TMEM229A, LINC03008, AGBL3, ENSG00000228360, ENSG00000271404, KDM7A-DT, OR2F1, SLC16A1P1, ENSG00000290815, CNTNAP2, PDIA4, ZNF398, ZNF862, LOC389602,
KBTBD11-OT1, AC245164.1, ENSG00000249898, AF233439.2, ENSG00000253893, MIR1322, MIR3926-2, FGF20, SLC18A1, MIR320A, TNFRSF10A, TNFRSF10A-DT, ENSG00000254002, STC1, ENSG00000289357, MBOAT4, ERLIN2, LOC102723701, ASH2L, AC087623.3, SNORD65B, ENSG00000254268, ENSG00000253380, AC113145.1, PXDNL,
ENSG00000248911, AC100821.2, RPL37P6, AC104350.1, ENSG00000288041, NSMAF, AC113143.1, MIR4470, ARMC1, C8orf34-AS1, AC021785.1, ENSG00000288966, LY96, ZC2HC1A, ENSG00000286675, LINC01607, LOC105375924, ENSG00000253677, E2F5, MIOXP1, ENSG00000248231, TMEM64, ENSG00000254190, MIR3150BHG, MIR3150A,
MIR3150B, AP003115.1, RPS23P1, ENSG00000229625, MIR599, MIR4471, MIR7705, ENSG00000250684, ENSG00000255105, MIR2053, ENSG00000244642, ANXA13, SQLE, ENSG00000254255, KCNQ3, ENSG00000254197, GPAA1, VPS28, AC084125.1, TMEM276-ZFTRAF1, GLIS3, ENSG00000223621, BRD10, PTPRD, PTPRD-DT,
CER1, RNU6-1260P, RNU6-319P, MIR31HG, IFNE, ENSG00000284418, RPL36AP34, LOC101926948, ENSG00000229707, CFAP95, VPS13A, LNCARSR, FRMD3-AS1, LOC101927575, NTRK2, NFIL3, OMD, ENSG00000213761, ALDOB, RNU6-492P, PALM2AKAP2, DNAJC25-GNG10, GNG10, RPL32P22, SLC31A2,
ZNF618, LOC101928797, RC3H2, LOC613206, ARPC5L, ENSG00000289285, RN7SL30P, PBX3, ZBTB43, ZDHHC12, ENSG00000223478, IER5L, LOC105376292, AL358781.1, POMT1, KCNT1, LOC107987142, GPSM1, MIR126, SNHG7, TUBB4B, TOR4A, ARSH, FAM9B, MSL3,
ENSG00000289959, CA5BP1, GRPR, ENSG00000222736, RPS6KA3, IL1RAPL1, RNU7-7P, AF241728.2, NDP-AS1, AL591503.1, GLOD5, RNU6-722P, XAGE2, NALF2, KIF4A, PDZD11, OGT, ENSG00000196933, RN7SL648P, ENSG00000215105, MIR384, LPAR4, CHM, ENSG00000271693, PABPC5,
PABPC5-AS1, NOX1, FAM199X, PRPS1, RHOXF1-AS1, GLUD2, AL359851.1, PHF6, ENSG00000228372, MTM1, MECP2, ENSG00000224069, RNU6-1334P, ENSG00000272438, MIR4251, ENSG00000287828, WRAP73, NPHP4, THAP3, RNU1-8P, GPR157, CENPS, CENPS-CORT, AL139424.1, SRM,
CLCN6, ENSG00000276470, ZBTB17, ENSG00000291077, SDHB, ENSG00000235282, OTUD3, AL139254.3, ECE1, ENSG00000279625, AL512444.1, MIR3115, TCEA3, AUNIP, RPS6KA1, TRNP1, TMEM222, SCARNA1, ENSG00000229447, TXLNA, ZBTB8A, TMEM35B, ENSG00000284773, AL591845.1, STK40,
SNIP1, UTP11, ENSG00000238063, AL354702.2, SMAP2, ENSG00000290111, AC119677.1, AC096540.1, C1orf50-AS1, ZNF691-DT, TMEM125, ARTN, B4GALT2, ERI3, PPIAP36, ENSG00000232467, POMGNT1, SLC5A9, RNU6-723P, EPS15, OSBPL9, TXNDC12, ENSG00000213735, ENSG00000224680, ENSG00000230953
